abnormality of the vertebrae
Homo sapiens, Harmonizome dataset HPO Gene-Disease Associations

An abnormality of one or more of the vertebrae. (Human Phenotype Ontology, HP_0003468)

Link: http://compbio.charite.de/hpoweb/showterm?id=HP:0003468
Set type: phenotype
Association: gene-phenotype associations by mapping disease genes to disease phenotypes
Measurement: association by data aggregation

Genes (235):
WNT5A, NAGLU, B3GLCT, FRAS1, KRAS, LETM1, INPPL1, ELN, HHAT, RAD21, WNT7A, ATRX, KIF22, OBSL1, SUMF1, TNNI2, LBR, TBX6, COMP, CCDC8, PTEN, BMPER, RMRP, PYCR1, GPC3,
COL11A1, PTH1R, CCDC22, SUFU, TNFRSF11A, SEMA3E, PDE4D, MNX1, RBM8A, NOTCH2, EBP, FREM2, HIBCH, PLOD2, POR, LRP4, FGFR2, PLOD3, AGA, COL9A1, NSD2, GRIP1, JAG1, CLIP2, COL2A1,
RECQL4, BMP1, FLNA, COL1A1, FGFR3, CHST3, GNPTAB, OCRL, VANGL1, TWIST1, FGFR1, NKX3-2, TRIP11, CRTAP, PCYT1A, DLL3, LRP5, COG1, CCN6, DYNC2I2, SMOC1, MBTPS2, FLNB, WNT3, PIEZO2,
TBL2, MMP13, FKBP10, GLI3, ACVR1, SMARCAL1, IL1RN, EIF2AK3, GPC4, SOST, CHN1, ZIC3, HGD, GNS, CLCN7, NPR2, NSDHL, P3H1, SBDS, ADAMTSL2, SGSH, HGSNAT, ERF, BAZ1B, SLC39A13,
ADA, COL11A2, GNPAT, DDR2, TMCO1, ZBTB20, RPS6KA3, CUL7, PEX7, HOXD13, GJA1, ABCC9, RNU4ATAC, DYNC2I1, MATN3, FLII, TBX15, PTCH1, COL1A2, TBXAS1, NEU1, TCIRG1, RFC2, WDR35, VDR,
RAB33B, LFNG, MESP2, GLB1, FUZ, GUSB, WNT1, ATP7A, GTF2IRD1, GORAB, SQSTM1, GDF3, TRPV4, COL9A3, GALNS, SC5D, FUCA1, SLC35D1, SOX9, SKI, PUF60, HSPG2, GLE1, WASHC5, KANSL1,
B3GALT6, IDH2, SERPINF1, SHH, GBA1, PRKAR1A, GDF5, GNPTG, GTF2I, MEOX1, SMAD4, MAN2B1, IDUA, ACP5, FKRP, DYM, SERPINH1, AIP, RPS19, ACAN, SH2B1, VANGL2, IFITM5, IFT80, KDM6A,
IHH, ARSB, PHF6, COL10A1, SOX2, DYNC2H1, FBN1, PTCH2, TBX5, CANT1, CHD7, RAI1, NOG, SEC23A, FAM111A, KMT2D, FANCB, CHRND, TNNT3, CBS, NELFA, IDH1, SH3PXD2B, CHRNG, PAPSS2,
GDF6, CHRNA1, HNF1B, TRAPPC2, MSX2, SLC26A2, PAX3, CHRM3, SLC29A3, COL9A2, COLEC11, KCNJ8, ALPL, MMP2, ROR2, LHX1, HDAC6, FOXF1, MYH3, DHODH, DHCR7, IKBKG, HRAS, AKT1, GPX4,
FNBP4, LIMK1, RUNX2, ANKRD11, MPL, TPM2, UROS, SALL4, ORC1, HES7
